heparin cofactor II deficiency
Caenorhabditis elegans, Alliance of Genome Resources disease annotations

A thrombophilia characterized by increased risk of thromboembolism that has material basis in heterozygous mutation in the HCF2 gene on chromosome 22q11.21.

Identifier: DOID:0111901
Synonyms: HCF 2 deficiency; HCF2 deficiency; HCF II deficiency; SERPIND1-RELATED CONDITION; susceptibility to thrombophilia due to heparin cofactor II deficiency; THPH10
Parent terms: is a autosomal dominant disease; is a thrombosis; is a thrombophilia
Evidence codes: IEA electronic annotation

Associated genes (1):
- srp-8 (Serpin domain-containing protein): implicated via orthology, IEA based on SERPIND1 (Hsa)
